# seminoma

Organism: Caenorhabditis elegans
Source: Alliance of Genome Resources disease annotations
Evidence codes: IEA electronic annotation

A germinoma that has material basis in cells that make sperm and eggs.

Associated genes (13):
- pcn-1 (Proliferating cell nuclear antigen): marker via orthology, IEA based on PCNA (Hsa)
- spr-2 (Suppressor of presenilin-2): marker via orthology, IEA based on TSPY1 (Hsa)
- let-60 (Ras protein let-60): implicated via orthology, IEA based on HRAS (Hsa), KRAS (Hsa)
- chkr-2 (non-specific serine/threonine protein kinase): marker via orthology, IEA based on CHEK2 (Hsa)
- daf-2 (Insulin-like receptor subunit beta;Protein kinase domain-containing protein;receptor protein-tyrosine kinase): marker via orthology, IEA based on INSR (Hsa)
- prmt-5 (Protein arginine N-methyltransferase 5): marker via orthology, IEA based on PRMT5 (Hsa)
- F59F5.3 (Protein kinase domain-containing protein): implicated via orthology, IEA based on KIT (Hsa)
- ver-1 (Protein ver-1): marker via orthology, IEA based on PDGFRA (Hsa)
- hmp-2 (Armadillo/beta-catenin-like repeat protein;Beta-catenin-like protein hmp-2): marker via orthology, IEA based on JUP (Hsa)
- cyd-1 (G1/S-specific cyclin-D): marker via orthology, IEA based on CCND2 (Hsa)
- kqt-3 (Potassium voltage-gated channel subfamily KQT member 1): marker via orthology, IEA based on KCNQ1 (Hsa)
- sma-4 (Dwarfin sma-4;MH2 domain-containing protein): implicated via orthology, IEA based on SMAD4 (Hsa)
- chk-2 (Serine/threonine-protein kinase chk-2): marker via orthology, IEA based on CHEK2 (Hsa)

Identifier: DOID:4440
Synonyms: pure seminoma; seminomas
Parent terms: is a germ cell cancer; is a germinoma
